# Anemia, Diamond-Blackfan

Organism: Homo sapiens
Source: DisGeNET, all sources
Class: Disease or Syndrome

Score 0.3 or more (30):
- GATA1 (GATA binding protein 1)
- RPS19 (ribosomal protein S19)
- RPS24 (ribosomal protein S24)
- RPS17 (ribosomal protein S17)
- ADA2 (adenosine deaminase 2)
- RPL15 (ribosomal protein L15)
- RPL26 (ribosomal protein L26)
- RPL27 (ribosomal protein L27)
- RPS27 (ribosomal protein S27)
- RPS29 (ribosomal protein S29)
- RPL5 (ribosomal protein L5)
- RPL11 (ribosomal protein L11)
- RPL18 (ribosomal protein L18)
- RPS28 (ribosomal protein S28)
- RPL35 (ribosomal protein L35)
- TSR2 (TSR2 ribosome maturation factor)
- RPL35A (ribosomal protein L35a)
- RPS7 (ribosomal protein S7)
- RPS26 (ribosomal protein S26)
- EPO (erythropoietin)
- RPS10 (ribosomal protein S10)
- RPL9 (ribosomal protein L9)
- RPL31 (ribosomal protein L31)
- RPL13 (ribosomal protein L13)
- RPL19 (ribosomal protein L19)
- RPS15 (ribosomal protein S15)
- RPS15A (ribosomal protein S15a)
- RPS27A (ribosomal protein S27a)
- RPL23 (ribosomal protein L23)
- RPL36 (ribosomal protein L36)

Score 0.1 to 0.3 (5):
- FLVCR1 (FLVCR choline and heme transporter 1)
- RPSA (ribosomal protein SA)
- TP53 (tumor protein p53)
- DRC9 (dynein regulatory complex subunit 9)
- DIPK1A (divergent protein kinase domain 1A)

Score below 0.1, mostly text-mined (51):
CD34, ADA, RPS14, RPS19, KITLG, HSPA4, IL3, THPO, CSDE1, SBDS, CD38, CDA, COL3A1, CRK, MAPK14, CSF2, FLI1, FPR2, HBB, IL1B, IL9, LEP, LRPAP1, SERPINE1, PIM1,
MAPK1, MAPK8, TRIM27, RMRP, RPL41, RPS21, TFRC, TNF, CNBP, AIMP2, XRS, DDX21, LONP1, GRAP2, PRMT3, AHSA1, LEFTY1, KLF1, GABARAPL2, GABARAPL1, BAMBI, RNF19A, POLDIP2, MTUS1, DBA2,
TEC

UMLS: C1260899
